# Elevated circulating lysosphingomyelin concentration

Organism: Homo sapiens
Source: Human Phenotype Ontology gene annotations

The concentration of lysosphingomyelin in the blood circulation is above the upper limit of normal. Acid sphingomyelinase deficiency (ASMD) or Niemann-Pick type A/B is a lysosomal disorder caused by the deficiency of acid sphingomyelinase (ASM) due to pathogenic variants in the SMPD1 gene. Sphingomyelin (SM) is the substrate for ASM that cleaves the phosphorylcholine linkage of SM producing ceramide. SM is a major compound of most cell membranes and coupled with cholesterol constitutes most of the membrane rafts. In the deficiency of ASM, there is primary storage of SM, and the concentration of lysosphingomyelin in dried blood spots and in the blood circulation is typically elevated.

Genes with this phenotype in their diseases (1):
- SMPD1 (sphingomyelin phosphodiesterase 1): Niemann-Pick disease type B (OMIM:607616); Niemann-Pick disease type A (OMIM:257200)

Identifier: HP:6001380
Parent terms: is a Abnormal circulating lipid concentration
